Organism: Danio rerio
Source: Gene Ontology annotations
Aspect: molecular function
Evidence codes: ISS sequence or structural similarity

Genes annotated directly (1):
- meaf6 (MYST/Esa1-associated factor 6): contributes to, ISS

GO term: histone H4K5 acetyltransferase activity
Catalysis of the reaction: acetyl-CoA + histone H4 L-lysine (position 5) = CoA + histone H4 N6-acetyl-L-lysine (position 5).
Identifier: GO:0043995
Synonyms: histone acetylase activity (H4-K5 specific); histone acetyltransferase activity (H4-K5 specific); histone lysine N-acetyltransferase activity (H4-K5 specific)
Parent terms: is a histone H4 acetyltransferase activity
